Organism: Mus musculus
Source: MSigDB 2026.2.Mm, Mammalian Phenotype Ontology

Members (9):
- B9d2 (B9 protein domain 2)
- Bmp7 (bone morphogenetic protein 7)
- Cdon (cell adhesion associated, oncogene regulated)
- Disp1 (dispatched RND transporter family member 1)
- Gli2 (GLI-Kruppel family member GLI2)
- Lef1 (lymphoid enhancer binding factor 1)
- Morc2a (microrchidia 2A)
- Msx1 (msh homeobox 1)
- Tbx1 (T-box 1)

Gene set: MP_ABSENT_UPPER_INCISORS
absence of the upper pair of long teeth that are the most anterior and prominent in the jaw
Exact source: MP:0004790
